# hypochondroplasia

Organism: Homo sapiens
Source: Alliance of Genome Resources disease annotations
Evidence codes: IAGP association of genotype and phenotype; IEA electronic annotation

An osteochondrodysplasia that has material basis in mutation in the FGFR3 gene which affects ossification of cartilage and results in short limb dwarfism.

Associated genes (1):
- FGFR3 (fibroblast growth factor receptor 3): implicated via orthology, IEA based on Fgfr3 (Mmu) | implicated, IAGP PMID:18583390; IAGP

Identifier: DOID:0080041
Synonyms: HCH; hypochondrodysplasia
Parent terms: is a autosomal dominant disease; is a osteochondrodysplasia; is a Congenital Limb Deformities; is a Lordosis; is a Dwarfism
